Organism: Homo sapiens
Source: Harmonizome dataset Biocarta Pathways
Set type: pathway
Association: protein-pathway associations from curated pathways
Measurement: association by literature curation

Genes (13):
- IL10RB (interleukin 10 receptor subunit beta)
- MAPK14 (mitogen-activated protein kinase 14)
- MAP2K6 (mitogen-activated protein kinase kinase 6)
- JAK1 (Janus kinase 1)
- IL1A (interleukin 1 alpha)
- TNF (tumor necrosis factor)
- IL10 (interleukin 10)
- HMOX1 (heme oxygenase 1)
- IL6 (interleukin 6)
- MAP3K5 (mitogen-activated protein kinase kinase kinase 5)
- IL10RA (interleukin 10 receptor subunit alpha)
- BLVRA (biliverdin reductase A)
- BLVRB (biliverdin reductase B)

Gene list: il-10 anti-inflammatory signaling pathway
Link: http://cgap.nci.nih.gov/Pathways/BioCarta/h_il10Pathway
